# Zollinger-Ellison Syndrome

Organism: Homo sapiens
Source: Enrichr library Jensen DISEASES
Set type: genes associated with a disease
Resource: http://diseases.jensenlab.org/

Genes (9):
ATP12A, ATP4A, CHGA, GAST, HRH2, MEN1, PPY, SCT, SST
